Organism: Canis lupus familiaris
Source: miRDB v6.0
Method: targets predicted by MirTarget, scored from 50 to 100; a score above 80 is most likely real

Predicted targets, score 80 to 90 (20):
RIMS2, MANBAL, ARAP3, NALF2, PPM1K, RBM39, NXPH1, FADS6, OSER1, EIF3J, SCNN1B, ZFC3H1, WNT9B, SLC6A6, ZSCAN22, ABT1, SPRY4, LIMA1, CRHBP, SELENOT

Predicted targets, score 90 to 100 (7):
MBNL3, GAPVD1, ENTPD1, PTAFR, ZNF518A, POU2F1, PPIL3

Transcript models since retired from RefSeq, score 80 or more (66):
XM_014117064 XM_014106490 XM_014106387 XM_014118567 XM_005617708 XM_014108861 XM_005627846 XM_014113242 XM_005635384 XM_014117060 XM_014118569 XM_005632430 XM_014118558 XM_014117062 XM_014119255 XM_537223 XM_005627859 XM_014118574 XM_014119571 XM_005639722 XM_005627854 XM_005618314 XM_548344 XM_014112398 XM_005639721
XM_005629040 XM_005639723 XM_005629406 XM_005639720 XM_014118561 XM_005629042 XM_014112262 XM_014118563 XM_014118564 XM_014119203 XM_014118562 XM_014118559 XM_014113436 XM_005639719 XM_005629093 XM_005632758 XM_005627853 XM_014108858 XM_014106689 XM_005635084 XM_014118566 XM_005617325 XM_005625743 XM_014118570 XM_014112172
XM_014118571 XM_014106268 XM_014117006 XM_014118568 XM_005618315 XM_014118560 XM_014118572 XM_005639166 XM_014120567 XM_005624967 XM_014108862 XM_005627848 XM_014106697 XM_014118573 XM_005635383 XM_005621420

microRNA: cfa-miR-346
